GO term: regulation of response to reactive oxygen species
Species: Bos taurus
Database: Gene Ontology annotations
Description: Any process that modulates the frequency, rate or extent of response to reactive oxygen species.
Identifier: GO:1901031
Synonyms: regulation of response to active oxygen species; regulation of response to AOS; regulation of response to reactive oxidative species; regulation of response to reactive oxygen intermediate; regulation of response to ROI; regulation of response to ROS
Parent terms: is a regulation of response to oxidative stress
Regulates: regulates response to reactive oxygen species
Child terms with annotated genes: regulation of removal of superoxide radicals (2)
Aspect: biological process
Evidence codes: IEA electronic annotation

Genes annotated directly (3):
- SESN1 (sestrin 1): involved in, IEA
- SESN2 (sestrin 2): involved in, IEA
- SESN3 (sestrin 3): involved in, IEA

Further genes annotated to more specific terms (2):
ATP7A, NFE2L2
